Disease: sarcomatoid mesothelioma
Species: Rattus norvegicus
Database: Alliance of Genome Resources disease annotations
Identifier: DOID:4488
Synonyms: malignant fibrous mesothelioma; spindled mesothelioma
Parent terms: is a malignant mesothelioma
Evidence codes: IAGP association of genotype and phenotype

Associated genes (1):
- Cdkn2a (cyclin-dependent kinase inhibitor 2A): implicated, IAGP PMID:20065947
